Gene list: GOBP_POSITIVE_REGULATION_OF_MITOTIC_CELL_CYCLE_PHASE_TRANSITION
Species: Homo sapiens
Database: MSigDB 2026.2.Hs, GO biological process
Description: positive regulation of mitotic cell cycle phase transition
Exact source: GO:1901992

Members (91):
CDC6, PLK1, FGF10, CDC25B, RGCC, BIRC5, RAD51C, MBLAC1, RAB11A, CDC25C, NSMCE2, RRM2B, RAD51B, LSM10, MIR515-1, UBE2C, CDC20, MIR519D, ADAM17, KLHL18, CPAP, KMT2E, TFDP1, CCND2, RB1,
CYP1A1, DLGAP5, EGFR, SKA1, ADAMTS1, CDC16, CCNB1, ANAPC11, CDK4, SKA3, KCNA5, AKT1, RPTOR, CDK1, CCNE1, TGFB1, ANAPC7, RCC2, RRM2, MIR520A, ANAPC5, CDC23, PTENP1-AS, MAD2L1BP, CCND3,
CUL3, STOX1, LSM11, CPSF3, FBXO5, MIR29A, CDK10, DTL, SMARCD3, ANKRD17, CCNE2, BRD4, STIL, RRM1, SASS6, ESPL1, MIR520H, VPS4B, MTBP, MIR372, CCND1, PHOX2B, EIF4G1, MIR214, UBE2E2,
DDX3X, MIR495, PLCB1, DBF4B, MIR221, TERT, DDR2, CDC7, MIR222, RDX, CDC25A, AIF1, PIM1, MAD1L1, PRAP1, MIR208A
